Organism: Rattus norvegicus
Source: Gene Ontology annotations
Aspect: biological process
Evidence codes: ISO sequence orthology

Genes annotated directly (1):
- Nckap1 (NCK-associated protein 1): acts upstream of or within, ISO

GO term: basal protein localization
Any process in which a protein is transported to, or maintained in, basal regions of the cell.
Identifier: GO:0045175
Synonyms: basal protein localisation; establishment and maintenance of basal protein localization; establishment and maintenance of protein localization in basal part of cell
Parent terms: is a intracellular protein localization
